Compound: RS 67333
Species: Homo sapiens
Database: Probes & Drugs

Targets (15):
- KMT2A (lysine methyltransferase 2A): biochemical pActivity 4.4
- SIGMAR1 (sigma receptor chaperone 1): biochemical pActivity 8.45
- ADRA1B (adrenoceptor alpha 1B): biochemical pActivity 5.9
- HTR2C (5-hydroxytryptamine receptor 2C): biochemical pActivity 6.1
- TSHR (thyroid stimulating hormone receptor): biochemical pActivity 4.5
- ACHE (acetylcholinesterase (Yt blood group)): biochemical pActivity 6.39
- MEN1 (menin 1): biochemical pActivity 4.4
- ALDH1A1 (aldehyde dehydrogenase 1 family member A1): biochemical pActivity 4.4
- HTR4 (5-hydroxytryptamine receptor 4): partial agonist; biochemical pActivity 8.45; cellular pActivity 8.05
- HTR2A (5-hydroxytryptamine receptor 2A): biochemical pActivity 6.3
- HTR3A (5-hydroxytryptamine receptor 3A): biochemical pActivity 6.15
- CYP2D6 (cytochrome P450 family 2 subfamily D member 6 (gene/pseudogene)): biochemical pActivity 4.9
- CHRM1 (cholinergic receptor muscarinic 1): biochemical pActivity 5.2
- ADRA1A (adrenoceptor alpha 1A): biochemical pActivity 6.7
- CHRM2 (cholinergic receptor muscarinic 2): biochemical pActivity 5.3
